PSMB5
Homo sapiens, miEAA, miRTarBase mature

microRNAs (76):
- hsa-miR-18a-5p
- hsa-miR-6867-3p
- hsa-miR-361-3p
- hsa-miR-130b-5p
- hsa-miR-1470
- hsa-miR-4667-3p
- hsa-miR-5197-5p
- hsa-miR-1914-5p
- hsa-miR-4482-3p
- hsa-miR-3666
- hsa-miR-1248
- hsa-miR-6873-3p
- hsa-miR-142-3p
- hsa-miR-7157-3p
- hsa-miR-130b-3p
- hsa-miR-636
- hsa-miR-454-3p
- hsa-miR-3679-3p
- hsa-miR-15a-5p
- hsa-miR-651-3p
- hsa-miR-7113-3p
- hsa-miR-106a-3p
- hsa-miR-130a-3p
- hsa-miR-4685-3p
- hsa-miR-593-5p
- hsa-miR-5008-3p
- hsa-miR-4723-3p
- hsa-miR-4287
- hsa-miR-3652
- hsa-miR-1307-3p
- hsa-miR-30e-5p
- hsa-miR-192-5p
- hsa-miR-6819-3p
- hsa-miR-6778-3p
- hsa-miR-103a-2-5p
- hsa-miR-183-5p
- hsa-miR-4430
- hsa-miR-218-5p
- hsa-miR-6752-3p
- hsa-miR-3183
- hsa-miR-6877-3p
- hsa-miR-16-5p
- hsa-miR-506-3p
- hsa-miR-5571-5p
- hsa-miR-488-3p
- hsa-miR-4638-5p
- hsa-miR-221-3p
- hsa-miR-6737-3p
- hsa-miR-676-5p
- hsa-miR-5193
- hsa-miR-124-3p
- hsa-miR-7159-3p
- hsa-miR-6781-3p
- hsa-miR-301a-3p
- hsa-miR-15b-5p
- hsa-miR-122-5p
- hsa-miR-767-5p
- hsa-miR-4469
- hsa-miR-2682-3p
- hsa-miR-6741-3p
- hsa-miR-3135b
- hsa-miR-6769b-3p
- hsa-miR-6749-3p
- hsa-miR-6747-3p
- hsa-miR-1237-3p
- hsa-miR-215-5p
- hsa-miR-6868-3p
- hsa-miR-3605-3p
- hsa-miR-1229-3p
- hsa-miR-423-3p
- hsa-miR-4295
- hsa-miR-6817-3p
- hsa-miR-195-5p
- hsa-miR-7110-3p
- hsa-miR-504-3p
- hsa-miR-301b-3p
